Organism: Homo sapiens
Source: Harmonizome dataset DisGeNET Gene-Phenotype Associations
Set type: phenotype
Association: gene-phenotype associations curated from genetic association studies
Measurement: genetic association by data aggregation from genome-wide association and other genetic association studies

Genes (213):
CCL18, FES, HSPB8, PIEZO2, CD55, TNFRSF11B, ACE2, MSTN, LAMA2, COL6A2, SNCA, TIPE2, PLA2G6, GAA, RYR2, HLA-DQA1, DUX4, TRDN, MAD2L1BP, SLC5A7, FKTN, DYNC1H1, EEF1A2, MYOT, AGRN,
RAB7A, LRP4, VEGFA, ISG20, POLG, CRP, ASAH1, MYH7, SPTBN1, MGAM, PGD, GFPT1, DYSF, SNURF, LMNA, DNM2, PMP22, COX5A, TRIM21, DMD, COL1A2, BCHE, MPZ, TNPO3, CACNA1A,
GTF2IRD1, PDK4, AR, LEP, MT-ATP6, ACHE, ADSS1, GYG1, NOX4, APLN, IFIH1, FSD1, MYH8, TOR1AIP1, NTF3, WLS, CAT, BMP4, RO60, TMEM126B, CLCN1, SHBG, FLNC, CYP7B1, CFTR,
DAG1, NDRG1, PAX7, GJB1, AQP4, TPM1, SMCHD1, SOD1, PTRH2, SNRPN, ACAD9, FBN1, GCH1, CD274, OPA1, MIP, SOST, ZMPSTE24, CHST14, ACADM, CHRNA4, STK25, HNRNPDL, PRPF6, MMD,
CCL2, FHL1, GNE, TLR7, NOTCH1, TARDBP, MET, MORC3, NEB, UTRN, HLA-DRB1, CNBP, HSPB1, MICU1, IGF1, CUL9, MTMR14, MATR3, HCN1, SPAST, CAV3, SPRR2A, CRYAB, FGF23, TTR,
AGL, MSTO1, SMN1, MYH2, RYR1, ACTA1, TNS3, IGFBP1, SLC18A3, ETFDH, PKM, STMN1, ZC4H2, IL2RA, GH1, PIK3C2A, SMN2, GSK3B, ALS2, PVR, ALB, BRCA1, HEXA, TCAP, DES,
NT5C1A, AMPD1, SI, MUSK, BIN1, ANO5, SLC25A4, KCNH2, PLA2G4A, ALG2, EMD, MCAT, CYP19A1, PTAFR, PLAT, TAOK3, COL13A1, MYH3, MAP6, HDAC2, DNAH8, SCN8A, KIF1B, IGFALS, PLEKHM3,
STIM1, RBCK1, VCP, DOK7, BEST1, COL6A3, SGCA, SLK, ACTB, REN, TPM3, SELENON, NPTX2, MFN2, MRC2, CNTF, FABP3, COX8A, CCND3, MYBPC1, FSD1L, SYNE1, GLDN, HMGCR, TP53,
FBN2, DMPK, YARS2, SGCD, TPM2, MTM1, MB, PABPN1, CPOX, PPP1R1A, MYPN, BCL2, IMMT

Gene set: Paresis
partial loss of power of voluntary movement in a muscle through injury or disease of it or its nerve supply (Mammalian Phenotype Ontology, MP_0000754)
Link: https://www.disgenet.org/browser/0/1/0/C0030552
